Organism: Homo sapiens
Source: ChEA3 tissue library, liver
Content: genes co-expressed with the factor in samples of this tissue

Co-expressed genes (300):
RSAD1, TMEM203, RP4-583P15.14, RP11-609L3.2, TMEM186, PSMC5, PSME2, BCS1L, GCAT, MRFAP1L1, CCS, SETD6, HSD17B10, MRPS18B, AC110615.1, DHRS4L2, MRPL20, COQ10A, SURF1, ZNHIT1, SIRT3, R3HCC1, ERMARD, GTF2H4, CEMP1,
ELP5, PAM16, TMEM205, COQ5, AL513523.1, AL513523.2, PREB, COPRS, NSUN5P2, MGST2, CZIB, TTC31, MMAB, DXO, ACY3, RP1-95L4.4, SMUG1, PIGV, FAHD2A, PCGF1, C2orf42, SCRN2, MOCS2, RHEBP2, NEIL2,
PEX16, CRYGS, NFS1, AMT, UCN, NR1H3, GTF3A, LMAN2L, RP11-132A1.6, MRPL2, METTL18, UCK1, IL27, PCBD1, STRA13, TMEM81, TMEM150A, NDUFAF1, NDUFV1, MRPL38, MST1P2, TAF6L, SERBP1P3, ARFGAP2, COA5,
RPL9P29, HINT2, NIT2, PACRG, TCEA3, ZFYVE19, RPUSD2, PRODH2, SHLD2P1, SLC25A38, APTX, SGF29, HDHD3, ZBTB48, TMEM82, AKR1A1, TRAPPC3, PHYHD1, THNSL2, SLC25A26, SDR39U1, TMEM223, EIF2B1, MSRB2, RTP3,
ARL16, MRPL40, CNPY2, HINT1, RPP25L, ECHDC2, IFRD2, HSD17B8, CCDC28A, DDO, NUDT5, ABHD14B, RBP5, MRPL37, TMEM42, CRLS1, TACO1, NIT1, JAGN1, GGH, TMEM120A, DHRS1, POP5, RP11-467H10.1, RHEBP1,
HMGCL, DECR2, SDHAF1, MTG2, SPRYD4, ECHDC1, SLC35B1, ACBD4, RAB26, NAGS, ASGR2, RP11-468E2.1, NUP85, AURKAIP1, SIRT4, CYP2D7, SSU72, TMEM208, FDX2, AAAS, SEC11C, XTBD1, ISOC2, KRT10-AS1, RER1,
MRPL11, COQ8A, ITPA, COQ3, MRPS24, RP11-577H5.1, TMEM230, LRMDA, TSFM, SPOUT1, ELP6, MSRB1, RP11-231P20.2, TMEM53, EBNA1BP2, ENO3, LYRM9, SFXN4, PROZ, SUOX, HEPN1, CCDC12, DHRS3, ASGR1, FAM174C,
MIIP, LETMD1, CUTA, ARMC6, NUDT8, MRPL12, RNF5, DYNLT2, AAR2, QTRT1, ORM2, SPOP, VKORC1, COMMD3, TIMCC, MALSU1, ORMDL1, TXN2, RWDD2B, DHRS12, CAMK1, MSRA, CISD3, EMC9, SLC13A3,
RP11-611O2.2, DMAP1, CTD-2369P2.12, TMEM177, MGMT, MTERF2, RP11-178C3.1, ZFAND2B, CYP27A1, ANKRD54, SNRNP25, RMDN3, MPLKIP, PLAC8L1, COA3, ERG28, PMPCB, ABHD14A-ACY1, POLR3GL, FUOM, NGDN, MTG1, OSGEP, AMBP, BANF1,
CDK10, SS18L2, CTD-2510F5.6, MTRES1, ZGPAT, NUDC, LRRC20, POLE4, ADI1, SPR, ATPAF2, PARL, RP4-635E18.9, DCXR, NDUFAF8, CH507-9B2.3, GSTZ1, ERAS, PEBP1, SMIM19, PRPSAP1, FAAH, TRIAP1, TOMM6, HSPB9,
ZNF212, EDF1, HACL1, IDNK, PRAP1, PEX11A, RP11-326A19.5, FKBP2, POLR2J, TCEA2, HSBP1L1, RP4-583P15.15, CCN6, SF3B5, C1orf115, PABPN1, SAT2, COQ4, NDUFA2, OXSM, ZC3HC1, SULT1A2, PPP1R7, ABCG5, MRPL24,
FXN, RP11-203F10.1, QDPR, C16orf86, KAT2A, OGFOD3, ECHS1, LCAT, RFPL4A, IFT43, MST1L, KCTD6, USE1, BUD23, TIMM17A, GSS, ERAL1, SPCS2, DHRS4, TOMM40L, ASPDH, PPIF, DNAJC25, TMEM126A, AFMID

Transcription factor: ZNF691 (zinc finger protein 691)
